Organism: Danio rerio
Source: Gene Ontology annotations
Aspect: biological process
Evidence codes: IBA biological aspect of ancestor

Genes annotated directly: involved in, IBA (4):
- nipbla (NIPBL cohesin loading factor a)
- nipblb (NIPBL cohesin loading factor b)
- rad21a (RAD21 cohesin complex component a)
- rad21b (RAD21 cohesin complex component b)

GO term: replication-born double-strand break repair via sister chromatid exchange
The repair of a replication-born double-strand DNA break in which the DNA molecule is repaired using the homologous sequence of the sister chromatid which serves as a template to repair the breaks.
Identifier: GO:1990414
Synonyms: replication-born DSB repair by SCE
Parent terms: is a double-strand break repair via homologous recombination
